# hsa-miR-548t

Organism: Homo sapiens
Source: Harmonizome dataset TargetScan Predicted Conserved microRNA Targets
Set type: microRNA
Association: target gene-microRNA associations predicted using conserved miRNA seed sequences
Measurement: association by computational motif search

Genes (806):
SLAIN2, TCEA1, CAPZA2, TDP1, YIPF2, NABP1, RYK, ZNF740, MAPRE3, DNAAF9, DENND4A, TPD52, AQP4, CEBPB, VPS29, NCBP2, ADGRB3, WASF3, PMP22, PBRM1, HCN4, SMOC1, FOXG1, NEO1, ANAPC11,
PKIG, YAF2, NAIF1, PAK1IP1, RSRC2, NDST3, PRKAR2B, LHX8, FUBP1, LRRN1, MARK3, GNAO1, KLC4, SRGAP1, RYBP, UBE2K, COQ10B, C11orf58, ECE1, USP31, YY1, TMEM131L, TIMP3, SOS1, TPM4,
RBBP6, CAMKK1, NCOA1, CDC37L1, TMEM87A, EPB41L5, MED13L, ZCCHC8, ADAMTS4, ABAT, IGSF10, SLC35A1, OSBPL5, KDM5B, GPC4, SH3BP4, TGDS, CLRN1, UBE3C, RPS6KA5, MYCN, ITGB1, KMT2A, CSMD3, USP21,
RRAS2, MTMR9, PLK3, TNFAIP8, CDH6, SLC48A1, STK17B, UFD1, ABI2, RAB5C, R3HDM4, SERPINE1, AREG, C11orf96, B4GALT5, B3GALT2, TMCC1, ZC3H6, SAMD10, HORMAD1, NOL4L, SMARCA5, HPGD, TRIM37, FKBP7,
ZDBF2, SMAD4, ADAMTS1, SERTAD2, TOPORS, LMAN1, PARP8, LHX6, TBC1D8B, FNDC5, SSX2IP, PON2, LRRC55, KLF3, ADD1, KPNA3, NAPA, SKI, YTHDC1, BMPR2, POGZ, SLITRK3, FGB, NCKAP1, LRP8,
HIPK3, ATAD2, FBN2, UVRAG, UNK, ECPAS, MORF4L1, REV3L, RAB11A, RBM4, GOLGA1, GRIA1, ARHGAP1, NASP, LIN7C, FAM76B, ERO1A, RBM14-RBM4, PDPK1, RAB27B, MAML3, DESI2, NAP1L4, TRIM66, USP28,
PAPOLA, SH3GLB2, USP3, ASB8, LYSMD4, BRWD1, SUCO, PPP3R1, ZSCAN20, PAK5, VASH2, DPYSL2, KCNIP4, ZNF652, KAT2B, ZMYND11, ERBB3, SSH1, AFDN, ABRAXAS1, TSKU, IRS1, SYNPO2, TENM4, TMEM100,
TNRC6B, SLC35F1, PARD3B, GPR137C, GLIS3, METAP1, RASSF2, EXT2, FBXO32, NOX4, SHC4, VNN1, ABHD13, EIF4A1, TSN, YES1, PPP2R2A, C3orf70, INTS5, STIM2, ADARB1, PGBD5, BMP2, NRIP1, TIMM17A,
EXPH5, RASSF5, SMG1, SPATS2, PPARA, IDH1, PDCD10, ZNF362, PPP1R21, MEX3D, HPS5, RANBP2, STAB1, SSBP3, TOMM22, AMER2, SYNE1, KMT2B, GRB10, NAV1, TET2, COL4A1, BCL11B, HMBOX1, ZNF684,
DAB2, PPM1E, KDSR, ARID4B, UBR5, ASB7, ARHGAP12, SHISA6, STC2, TRIM2, SMAD9, PLXND1, HMG20A, FOXL2, SMAD2, SET, ANKRD50, RSU1, ARHGEF7, TWF1, GNS, AJAP1, EPHA4, MAT2B, STYX,
SAR1B, ZFP3, CEP57L1, UBE3A, TLR4, SS18, ELK3, GNPDA2, ZNF367, PKNOX1, SOCS6, ERI1, BICD2, SYN1, SOBP, DDX5, MRPS25, DNAJC16, FGD6, PPP1R1A, PDGFRA, SNRPN, ARID4A, CHMP1B, KCNJ1,
SLC39A6, TSC1, TRIM63, MAP3K2, ESRRG, CARM1, CCDC14, KCNH4, NCKAP5, QKI, RRAGD, REEP3, LHFPL3, FAM110C, WIZ, RUNX1, CXCL14, SNX9, EREG, BAHD1, NFKB1, ZHX2, ABHD4, BCL2L2, PGP,
MDGA2, NRG1, SLC37A3, ERLIN2, FOXF1, LCOR, RELL1, ZNF236, EN2, UXS1, TOMM70, SYT6, SOX4, BARX2, XRN1, LAMP5, ZNF217, TLCD3A, GAB1, STRN3, COL17A1, RNF149, ASAP2, DYNC1LI2, SLC41A2,
FBH1, RANBP3, BIVM, HS3ST5, CDC42SE1, COPG2, HS3ST3A1, TMEM123, FURIN, EPC2, HUNK, ELL, TSLP, CTNNB1, MTF1, NRP2, HECA, MKRN1, ARHGEF6, ISM1, TBC1D20, INTS6, ARHGEF3, HABP4, NBEA,
HUWE1, AGFG1, PDHX, ATG14, NKX3-2, RAPGEF1, SH2D3C, CCDC120, CFL2, ZDHHC9, NCAPD2, ARX, SGIP1, BTBD7, MYO1D, C1orf21, RBMS2, SEC61A2, RNF6, NUAK1, CTBP2, CPEB4, AKIRIN1, TCEAL8, KRAS,
RLIM, NRK, ISL1, TMEM245, MAP3K12, VGLL4, KCTD5, HDX, FSTL1, NEURL1B, ZC3H12C, TRPM7, RAB22A, NAA25, PCGF2, MYOD1, TAF2, SETD1B, GRIN3A, KMT2C, MTURN, SRSF1, S1PR1, SULF1, TGFB1I1,
TXLNA, GPD2, ST3GAL4, RGL1, TWIST1, KMT5A, HAS2, ST3GAL1, ZNF106, ZFHX4, ZNF276, CCNT2, CSGALNACT1, SLC71A2, TSHZ3, SIN3A, FLT1, SC5D, ANKRD34A, NR4A3, CCNB1, ARPP19, NOTCH1, TLE4, FAM117B,
ATXN2, KIF5C, TBX2, EFNA3, CSNK1G1, FCGR2B, NRARP, MAML1, TMBIM6, PPP1R3C, ETNK1, PHTF2, GPR137B, EIF4H, RFC1, AP4M1, NOL4, NEDD4L, LPP, RBMXL1, NKD1, ATP11A, SINHCAF, FOXF2, DNAJA2,
DIS3, MECP2, CPNE1, BRINP2, GTF2I, CPSF6, MAGI2, LPCAT3, TIA1, TP53BP1, KMO, ABCE1, PTP4A2, CELF2, TJP1, BCLAF1, CHST15, IKZF4, HERPUD2, BHLHE41, MYNN, KDELR2, HP1BP3, LPGAT1, SLC30A4,
ERCC6L2, CRIM1, RBM20, MPC2, MRTFB, SLC4A4, SLC25A3, VTA1, RAP1GAP, LDLRAD4, LCORL, ARHGAP20, CHD2, OPRK1, CTNND1, RIMS4, C9orf78, PPM1K, RAB5B, GID4, DUSP8, CPEB2, ROBO2, KLF9, TMEM182,
ZC3H12B, MYEF2, HNF1A, USP46, NHSL3, TRIM54, BBX, PITPNA, PABPC1L2B, DIRAS2, KDM6A, GABRG2, LMX1A, MAPKBP1, PABPC1L2A, OST4, MYT1L, KREMEN1, ATXN2L, MAP3K1, ZNFX1, KLHL28, PAX6, UBE2I, LIN54,
NFATC3, PHIP, DNAJC27, INSM1, OLFM4, CMTR1, OSBPL2, AGTR2, ROR2, DAZAP1, FRMD4A, ADAM12, LGI2, GPC6, GJC1, FAT2, FGF5, NAPB, PSD, NDEL1, SCARB2, UBE2E2, KCNMA1, RAPGEF2, SLC16A14,
PPP3CA, ACVR2B, CDS2, ARIH1, FEM1C, ECT2L, ZBTB7A, ELOVL7, NEGR1, PRR14L, CLIP4, DYRK2, ETF1, TMEM50B, CORO1C, EPHA7, DNAJB5, ELAVL3, LRP1B, CHD9, IGF2BP1, MRPS23, MAP3K11, SLC12A5, LYSMD3,
LRIG1, CDC14B, RABEP1, LASP1, FAM107B, SSBP2, IRF1, OSTM1, CD24, ANKS1A, ZBTB44, SMARCD2, APP, DMXL1, TRA2B, EBF1, NYAP2, DOCK4, NPLOC4, DAB2IP, HYCC2, PRDM16, TM4SF1, COX11, FAM199X,
ATP6V1C1, BEND2, HELZ, RACGAP1, BNC2, GPAM, TNRC6C, DEK, PKIA, HIVEP2, CLOCK, FAM131B, APPBP2, PDE4D, CACNA1E, SMPD3, VPS37A, CELF4, STIMATE, XRRA1, NDRG4, PDS5A, BTG1, CDS1, PPFIBP1,
SP7, RAB7A, PTPN21, CELSR3, GJA3, CTDSPL2, IGF1R, SPOPL, EGR3, PRKAR1A, RUNX1T1, SMAD5, VEZF1, MGAT4A, GOLM2, JOSD1, SERP1, BTRC, PHLPP2, CHIC1, ANKFY1, PPP1R15B, KDM7A, ZFTA, GRM5,
KIRREL1, B4GALT6, CDK13, RNF38, CACNA1C, CLCN5, PPP6R3, CALML4, WAC, RBFOX1, GFRA1, IRF4, CBLN1, DNAJB9, TAPT1, BCL2, COMMD2, CC2D1B, ITGB8, SGPL1, NCOR1, ABL2, BTBD9, WNT5A, NAA30,
LOX, ARGFX, ANKRD12, CAB39, PLEKHO2, SENP5, MLLT6, PRRC2B, PREX1, FZD5, GNG12, STAG2, CELF3, SHOC2, ATXN1, MIER1, BAZ2A, CDK5R1, PRKAA2, NEUROD2, TTC39C, ULK2, AKAP7, ADO, CMTM4,
FOXN3, STX6, RORA, ZNF148, PABPC4L, ZEB1, SV2B, MAP3K3, PARD6B, ATXN1L, UTP25, FNBP1L, LEPROT, PAN3, STK16, ACSL4, REPS2, SPRED1, A1CF, TSPYL1, MTMR2, SYNRG, AKT3, KLF12, YPEL2,
TENM1, L2HGDH, KLHL15, ABLIM1, RAD23B, ST8SIA1, MTMR3, RAP2B, TANC2, UNKL, CREB1, TRPS1, SPAG9, MAPK1, NUFIP2, POU2F1, HS2ST1, PURB, DACH1, RPS6KA3, UHMK1, ATG7, MIER3, PTPRD, RCOR1,
ELK4, NFIA, AFF1, ALDH1L2, TYW3, ZNF704, EPB41L4B, ZBTB4, FGD4, SRCIN1, PLXNA1, KCMF1, ONECUT2, EXOC5, VAMP4, ALG10B, SEPTIN11, ITGA2, SNTB2, ACVR1B, SH3PXD2A, PTPRJ, ZMYM2, RBMS1, PRKACB,
CADM2, ZCCHC14, IKZF2, PHC3, RIMKLA, MTDH, TET3, ANKRD52, PRP4K, PDK3, E2F2, CAMK2D, CD47, TENT4B, MSL1, APBB2, PLEKHM3, CREBRF, BACH2, TNS1, BRWD3, WNK3, FAM216B, GATAD2B, DCUN1D5,
CNOT6L, HMGA2, AAK1, PPM1A, OTULINL, AGPAT3

Link: http://www.targetscan.org/cgi-bin/targetscan/vert_70/targetscan.cgi?mirg=hsa-miR-548t
